microRNA set: EN1
Species: Homo sapiens
Database: miEAA, miRTarBase mature

microRNAs (23):
hsa-miR-431-3p, hsa-miR-128-2-5p, hsa-miR-139-3p, hsa-miR-4467, hsa-miR-128-1-5p, hsa-let-7f-1-3p, hsa-miR-6781-5p, hsa-miR-3960, hsa-miR-98-3p, hsa-miR-4666a-3p, hsa-miR-6746-5p, hsa-miR-300, hsa-miR-5011-5p, hsa-miR-3184-5p, hsa-let-7a-3p, hsa-miR-6069, hsa-miR-1277-5p, hsa-miR-4746-3p, hsa-miR-381-3p, hsa-miR-624-3p, hsa-miR-423-5p, hsa-let-7b-3p, hsa-miR-8072
